AGRP (Homo sapiens): relations recorded in MSigDB transcription factor motif sets

AGRP has its expression controlled by AR; ARNT; MYC; POU2F1; SRF; STAT5A; STAT5B.